Organism: Xenopus tropicalis
Source: Alliance of Genome Resources disease annotations
Evidence codes: IEA electronic annotation

Associated genes (6):
- LOC100494817 (transient receptor potential cation channel subfamily V member 4): implicated via orthology, IEA based on Trpv4 (Mmu)
- slc17a8 (solute carrier family 17 (vesicular glutamate transporter), member 8): implicated via orthology, IEA based on SLC17A8 (Hsa), Slc17a8 (Mmu)
- trpv4 (transient receptor potential cation channel, subfamily V, member 4): implicated via orthology, IEA based on Trpv4 (Mmu)
- trpv4l (transient receptor potential cation channel, subfamily V, member 4 like, gene 1): implicated via orthology, IEA based on Trpv4 (Mmu)
- trpv4l.2 (transient receptor potential cation channel, subfamily V, member 4 like, gene 2): implicated via orthology, IEA based on Trpv4 (Mmu)
- trpv4l.3 (transient receptor potential cation channel, subfamily V, member 4 like, gene 3): implicated via orthology, IEA based on Trpv4 (Mmu)

Disease: autosomal dominant nonsyndromic deafness 25
An autosomal dominant nonsyndromic deafness that is characterized by postlingual onset in the second-sixth decade of life with high frequency progressive hearing loss and has material basis in mutation in the SLC17A8 gene on chromosome 12q23.
Identifier: DOID:0110555
Synonyms: autosomal dominant deafness 25; AUTOSOMAL DOMINANT NONSYNDROMIC HEARING LOSS 25; DFNA25; SLC17A8-RELATED CONDITION
Parent terms: is a autosomal dominant nonsyndromic deafness
